Disease: INTELLECTUAL DEVELOPMENTAL DISORDER WITH POOR GROWTH AND WITH OR WITHOUT SEIZURES OR ATAXIA
Species: Rattus norvegicus
Database: Rat Genome Database disease ontology annotations
Description: An autosomal recessive neurologic disorder characterized by global developmental delay apparent from infancy, hypotonia, and poor overall growth. The phenotype is highly variable.
Identifier: DOID:9006881
Synonyms: ABCA2-related condition; IDPOGSA
Parent terms: is a hereditary ataxia; is a intellectual disability; is a epilepsy; is a Growth Disorders
Evidence codes: ISO sequence orthology

Genes annotated directly (1):
- Abca2 (ATP binding cassette subfamily A member 2): ISO from OMIM; ISO from ClinVar PMID:25741868
